Organism: Rattus norvegicus
Source: Alliance of Genome Resources disease annotations
Evidence codes: IEA electronic annotation

Associated genes (1):
- Cd164 (CD164 molecule): implicated via orthology, IEA based on CD164 (Hsa)

Disease: autosomal dominant nonsyndromic deafness 66
An autosomal dominant nonsyndromic deafness that has material basis in mutation in the CD164 gene on chromosome 6q21.
Identifier: DOID:0110587
Synonyms: autosomal dominant deafness 66; autosomal dominant nonsyndromic hearing loss 66; CD164-RELATED CONDITION; DFNA66
Parent terms: is a autosomal dominant nonsyndromic deafness
